microRNA set: MAPK export from nucleus (GO:0045204)
Species: Homo sapiens
Database: miEAA, GO Annotations indirect mature

microRNAs (74):
- hsa-miR-548c-3p
- hsa-miR-4693-5p
- hsa-miR-7160-5p
- hsa-miR-550b-2-5p
- hsa-miR-3689d
- hsa-miR-6851-5p
- hsa-miR-6086
- hsa-miR-329-3p
- hsa-miR-6833-5p
- hsa-miR-499a-3p
- hsa-miR-3929
- hsa-miR-5011-5p
- hsa-miR-3148
- hsa-miR-6880-5p
- hsa-miR-485-5p
- hsa-miR-873-5p
- hsa-miR-6504-3p
- hsa-miR-93-5p
- hsa-miR-6808-5p
- hsa-miR-32-5p
- hsa-miR-4738-3p
- hsa-miR-3190-3p
- hsa-miR-6124
- hsa-miR-6840-3p
- hsa-miR-6779-5p
- hsa-miR-335-5p
- hsa-miR-3689a-3p
- hsa-miR-7847-3p
- hsa-miR-362-3p
- hsa-miR-665
- hsa-miR-33a-5p
- hsa-miR-4318
- hsa-miR-6818-5p
- hsa-miR-4797-5p
- hsa-miR-376b-5p
- hsa-miR-580-3p
- hsa-miR-6516-5p
- hsa-miR-3941
- hsa-miR-606
- hsa-miR-6893-5p
- hsa-miR-940
- hsa-miR-4657
- hsa-miR-8485
- hsa-miR-1273h-5p
- hsa-miR-34b-3p
- hsa-miR-192-5p
- hsa-miR-892a
- hsa-miR-634
- hsa-miR-376c-5p
- hsa-miR-3689c
- hsa-miR-7161-3p
- hsa-miR-455-3p
- hsa-miR-4649-3p
- hsa-miR-6780a-5p
- hsa-miR-4789-5p
- hsa-miR-377-5p
- hsa-miR-5191
- hsa-miR-4491
- hsa-miR-6884-5p
- hsa-miR-6807-5p
- hsa-miR-6499-3p
- hsa-miR-1827
- hsa-miR-4478
- hsa-miR-130b-3p
- hsa-miR-6849-5p
- hsa-miR-582-5p
- hsa-miR-30b-3p
- hsa-miR-499b-3p
- hsa-miR-190a-3p
- hsa-miR-101-3p
- hsa-miR-1277-5p
- hsa-miR-3681-5p
- hsa-miR-603
- hsa-miR-3689b-3p
